familial adult myoclonic epilepsy 6
Rattus norvegicus, Rat Genome Database disease ontology annotations

A familial adult myoclonic epilepsy that has material basis in a heterozygous 5-bp repeat expansion in the TNRC6A gene on chromosome 16p12.1.

Identifier: DOID:0111696
Synonyms: BAFME6; benign adult familial myoclonic epilepsy 6; FAME6; familial cortical myoclonic tremor and epilepsy 6; familial cortical myoclonic tremor with epilepsy 6; FCMTE6
Parent terms: is a autosomal dominant disease; is a familial adult myoclonic epilepsy
Evidence codes: ISO sequence orthology

Genes annotated directly (1):
- Tnrc6a (trinucleotide repeat containing adaptor 6A): ISO from ClinVar; ISO from OMIM
